Marinesco-Sjogren syndrome
Homo sapiens, Enrichr library DisGeNET

Set type: genes associated with a disease
Resource: https://www.disgenet.org

Genes (77):
ACVR2A, APC, BRAF, CDKN2A, CNOT7, COL11A2, CTDP1, CTNNB1, CTNND2, DCC, DCTN6, DNAJC3, DPYD, DUSP4, EGFR, FASN, FGF2, FRZB, GATM, HSPA5, IFI27, IFNG, IFT140, IL17A, IL6,
INPP5K, KRAS, KRT20, MARCKS, MGMT, MIR17HG, MLH1, MLH3, MMP3, MRC1, MS4A1, MSH2, MSH6, MTUS1, MUC2, MUC5AC, NAV3, NFIX, PARP1, PECAM1, PHB2, PIK3CA, PMS1, PMS2, POLE,
PRDM2, PROM1, PSMD9, PTEN, PTGES, PTGS2, RAB32, RAMP2, RCC2, RERG, RUNX3, SFRP1, SFRP4, SIL1, SLCO5A1, SSR1, SULF1, TGFBR2, TICAM2, TIMP3, TMED7, TMED7-TICAM2, TP53, TYMS, VEGFA,
WWOX, ZNRD2
